Organism: Homo sapiens
Source: miEAA, NPInter precursor

microRNAs (1):
- hsa-mir-29c

microRNA set: POLR3K
